Organism: Gallus gallus
Source: Gene Ontology annotations
Aspect: molecular function
Evidence codes: IEA electronic annotation

Genes annotated directly (1):
- CENPV (centromere protein V): enables, IEA

Further genes annotated to more specific terms (10):
CTH MGST3 KYAT1 GSTM2 SCLY LTC4S KYAT3 GLO1 HCCS MGST2

GO term: carbon-sulfur lyase activity
Catalysis of the elimination of hydrogen sulfide or substituted H2S.
Identifier: GO:0016846
Synonyms: carbon-sulphur lyase activity
Parent terms: is a lyase activity
Child terms with annotated genes: cystathionine gamma-lyase activity (1); holocytochrome-c synthase activity (1); lactoylglutathione lyase activity (1); leukotriene-C4 synthase activity (4); selenocysteine lyase activity (1); L-cystine L-cysteine-lyase (deaminating) activity (1); cysteine-S-conjugate beta-lyase activity (2); homocysteine desulfhydrase activity (1); selenocystathionine gamma-lyase activity (1)
